GO Biological Process Annotations 2015
Organism: Homo sapiens
Source: Harmonizome

ARID4A, ARID4B, ICAM1, RAB13 (establishment of sertoli cell barrier; Establishment of a structure near the basement membrane in adjacent Sertoli cells of the seminiferous epithelium for maintaining spermatogenesis. The structure consists of tight junctions, basal ectoplasmic specializations, and desmosome-like junctions. (Gene Ontology, GO_0097368))
EGR1, PDGFB (response to mycophenolic acid; Any process that results in a change in state or activity of a cell or an organism (in terms of movement, secretion, enzyme production, gene expression, etc.) as a result of a mycophenolic acid stimulus. (Gene Ontology, GO_0071505))
APOA1, LDLR, SCARB1 (cholesterol import; The directed movement of cholesterol into a cell or organelle. (Gene Ontology, GO_0070508))
NRP1, SEMA3A, SEMA3F (trunk neural crest cell migration; The characteristic movement of trunk neural crest cells from the neural tube to other locations in the vertebrate embryo. (Gene Ontology, GO_0036484))
MTFMT (charged-trna amino acid modification; The covalent alteration of an amino acid charged on a tRNA before it is incorporated into a protein, as in N-formylmethionine, selenocysteine or pyrrolysine. (Gene Ontology, GO_0019988))
HLA-G, LILRB1, TMEM176A, TMEM176B, ZBTB46 (regulation of dendritic cell differentiation; Any process that modulates the frequency, rate or extent of dendritic cell differentiation. (Gene Ontology, GO_2001198))
MLXIPL (sugar mediated signaling pathway; The process in which a change in the level of a mono- or disaccharide such as glucose, fructose or sucrose triggers the expression of genes controlling metabolic and developmental processes. (Gene Ontology, GO_0010182))
ROBO1, SLIT2, SLIT3 (roundabout signaling pathway; A series of molecular signals initiated by the binding of a SLIT protein to a Roundabout (ROBO) family receptor on the surface of a target cell, and ending with regulation of a downstream cellular process, e.g. transcription. (Gene Ontology, GO_0035385))
CHRNB2, DRD1, FOS, GRIN1, GRM7 (conditioned taste aversion; A conditioned aversion to a specific chemical compound as a result of that compound being coupled with a noxious stimulus. (Gene Ontology, GO_0001661))
IL18R1 (interleukin-18-mediated signaling pathway; A series of molecular signals initiated by the binding of interleukin-18 to a receptor on the surface of a cell, and ending with regulation of a downstream cellular process, e.g. transcription. (Gene Ontology, GO_0035655))
PINK1, PRR5L (torc2 signaling; A series of intracellular molecular signals mediated by TORC2; TOR (rapamycin-insensitive companion of TOR) in complex with at least Rictor (regulatory-associated protein of TOR), or orthologs of, and other signaling components. (Gene Ontology, GO_0038203))
URAD (allantoin biosynthetic process; The chemical reactions and pathways resulting in the formation of allantoin, (2,5-dioxo-4-imidazolidinyl)urea. (Gene Ontology, GO_0019428))
VCP (positive regulation of ubiquitin-specific protease activity; Any process that activates or increases the frequency, rate or extent of ubiquitin-specific protease (deubiquitinase) activity. (Gene Ontology, GO_2000158))
CYP26B1, TBX1 (regulation of skeletal muscle fiber differentiation; Any process that modulates the frequency, rate or extent of skeletal muscle fiber differentiation. (Gene Ontology, GO_1902809))
ANO9, CA2, CA7, CFTR (regulation of chloride transport; Any process that modulates the frequency, rate or extent of chloride transport. (Gene Ontology, GO_2001225))
VCP (positive regulation of protein k63-linked deubiquitination; Any process that activates or increases the frequency, rate or extent of protein K63-linked deubiquitination. (Gene Ontology, GO_1903006))
CNTN2, KEL, NEFL, NEFM, WNT7A, XK (regulation of axon diameter; Any process that modulates the rate, direction or extent of axon growth such that the correct diameter is attained and maintained. (Gene Ontology, GO_0031133))
MTRR (homocysteine catabolic process; The chemical reactions and pathways resulting in the breakdown of homocysteine, the amino acid alpha-amino-gamma-mercaptobutanoic acid. (Gene Ontology, GO_0043418))
CRH, GJA1, MEF2C, UCN (regulation of fear response; Any process that modulates the frequency, rate or extent of fear response. (Gene Ontology, GO_1903365))
CYP11A1, EGR2, ERBB3, GPC1, NAB1, NAB2 (schwann cell differentiation; The process in which a relatively unspecialized cell acquires the specialized features of a Schwann cell. Schwann cells are found in the peripheral nervous system, where they insulate neurons and axons, and regulate the environment in which neurons function. (Gene Ontology, GO_0014037))
AK9 (cmp phosphorylation; The process of introducing a phosphate group into CMP, cytidine monophosphate, to produce CDP. Addition of two phosphate groups produces CTP. (Gene Ontology, GO_0061566))
PARK7 (glyoxal catabolic process; The chemical reactions and pathways resulting in the breakdown of glyoxal. (Gene Ontology, GO_1903190))
IL1B, RAB11FIP1, RAB11FIP3, RAB11FIP5 (negative regulation of adiponectin secretion; Any process that stops, prevents, or reduces the frequency, rate or extent of the regulated release of adiponectin from a cell. (Gene Ontology, GO_0070164))
LONP1 (oxidation-dependent protein catabolic process; The chemical reactions and pathways resulting in the breakdown of a protein or peptide by hydrolysis of its peptide bonds, initiated by the oxidation of one or more amino acid residues in the protein. (Gene Ontology, GO_0070407))
NISCH (norepinephrine secretion; The regulated release of norepinephrine by a cell. Norepinephrine is a catecholamine and it acts as a hormone and as a neurotransmitter of most of the sympathetic nervous system. (Gene Ontology, GO_0048243))
NOTCH1 (cardiac right atrium morphogenesis; The process in which the right cardiac atrium is generated and organized. (Gene Ontology, GO_0003213))
CA2, SLC26A6 (regulation of oligopeptide transport; Any process that modulates the frequency, rate or extent of the directed movement of oligopeptides into, out of or within a cell, or between cells, by means of some agent such as a transporter or pore. Oligopeptides are molecules that contain a small number (2 to 20) of amino-acid residues connected by peptide linkages. (Gene Ontology, GO_0090088))
FOXP3, SHH (positive regulation of thymocyte aggregation; Any process that activates or increases the frequency, rate or extent of thymocyte aggregation. (Gene Ontology, GO_2000400))
MAP2K1 (golgi inheritance; The partitioning of Golgi apparatus between daughter cells at cell division. (Gene Ontology, GO_0048313))
SDHAF2 (protein-fad linkage; The formation of a linkage between a protein amino acid and flavin-adenine dinucleotide (FAD). (Gene Ontology, GO_0018293))
